Organism: Arabidopsis thaliana
Source: Gene Ontology annotations
Aspect: biological process
Evidence codes: IEA electronic annotation; IEP expression pattern; IMP mutant phenotype

Genes annotated directly (6):
- AT1G62290 (Saposin-like aspartyl protease family protein): acts upstream of or within, IMP PMID:35395773
- CSD2 (copper/zinc superoxide dismutase 2): involved in, IEP PMID:9765550
- CSD3 (copper/zinc superoxide dismutase 3): involved in, IEP PMID:9765550; IEA
- PSB27 (photosystem II family protein): acts upstream of or within, IMP PMID:25605904
- PGR5 (proton gradient regulation 5): acts upstream of or within, IMP PMID:22822205
- CSD1 (copper/zinc superoxide dismutase 1): involved in, IEP PMID:9765550; IEA

Further genes annotated to more specific terms (7):
ELIP1, ELIP2, GHR1, OST1, PHR1, SEP1, SEP2

GO term: cellular response to light intensity
Any process that results in a change in state or activity of a cell (in terms of movement, secretion, enzyme production, gene expression, etc.) as a result of a light intensity stimulus.
Identifier: GO:0071484
Parent terms: is a response to light intensity; is a cellular response to light stimulus
Child terms with annotated genes: cellular response to absence of light (2); cellular response to high light intensity (6)
